Organism: Canis lupus familiaris
Source: Gene Ontology annotations
Aspect: biological process
Evidence codes: IEA electronic annotation

Genes annotated directly (2):
- CACNB2 (calcium voltage-gated channel auxiliary subunit beta 2): involved in, IEA
- SCN5A (sodium voltage-gated channel alpha subunit 5): involved in, IEA

GO term: membrane depolarization during AV node cell action potential
The process in which AV node cardiac muscle cell membrane potential changes in the depolarizing direction from the negative resting potential towards the positive membrane potential that will be the peak of the action potential.
Identifier: GO:0086045
Synonyms: membrane depolarization during atrioventricular node cardiac muscle cell action potential; membrane depolarization during AV node cardiac muscle cell action potential
Parent terms: is a membrane depolarization during cardiac muscle cell action potential; part of AV node cell action potential
